# autosomal dominant Robinow syndrome 3

Organism: Rattus norvegicus
Source: Rat Genome Database disease ontology annotations
Evidence codes: ISO sequence orthology

A Robinow syndrome characterized by autosomal dominant inheritance of mesomelia, genital hypoplasia, and distinctive facial features comprising frontal bossing, prominent eyes, and a depressed nasal bridge that has material basis in heterozygous mutation in the DVL3 gene on chromosome 3q27.

Genes annotated directly (2):
- Dvl3 (dishevelled segment polarity protein 3): ISO from OMIM; ISO from ClinVar PMID:17576681
- Fzd2 (frizzled class receptor 2): ISO from ClinVar PMID:25741868

Identifier: DOID:0060767
Synonyms: DRS3; DVL3-RELATED CONDITION
Parent terms: is a autosomal dominant disease; is a Robinow syndrome
